# RORB (RAR related orphan receptor B)

Organism: Homo sapiens
Source: ChEA3 tissue library, other lower GI
Content: genes co-expressed with the factor in samples of this tissue

Co-expressed genes (300):
NAALAD2, ACSS3, TDRD6, ARHGAP20, PLA2G7, PLCL1, SLF2, REV3L, PLEKHH2, AVPR1A, DPY19L2P1, ATXN1, ECM2, PIK3R1, DPY19L2, JAZF1, DTWD1, WDR35, KATNBL1, DHX36, INSL4, KCNG3, IGF1, RP1-290F12.3, PCDHB12,
WT1, CTD-2062A1.2, ZEB1, LONRF1, TCF12, KLF8, ZNF727, RGS22, NLGN4X, DYNC2LI1, GREB1L, SAMD3, NAP1L1, RAB6C-AS1, RP11-386M24.5, TMEM196, RP11-537E18.1, CTD-2331H12.5, COL6A4P1, IL1R1, CLK4, RPS3AP53, ZFYVE16, AL596220.1, PCDHB4,
CHORDC1, RP11-474D14.2, XBP1P1, PARPBP, ZNF37BP, MICU3, CTC-493P15.2, GDF7, CATSPERE, PPWD1, SAXO6, SNTB2, AKR1B10P2, RP11-995C19.2, PLCXD3, RP11-192M23.1, PHTF1, RORA, PRTG, TMEM132B, VNN3P, SLC66A3, SOCS2, AACSP1, NR2C1,
SPIN3, RUFY3, KATNAL1, STK3, EPS15, GPR135, CDH12P2, DZIP1, IFT80, RNF146, PCDHB14, AASS, EFCAB7, RIC8B, AC007000.10, AL354822.1, ASB4, BEND6, UBN2, FAM199X, RP11-219A15.1, ARL14EP, HOMER1, ZBTB10, RP11-678L1.1,
FAM120C, CBR4, SYNCRIP, RP11-522B15.6, PDE6C, FGFR1OP2, KRR1P1, SOX5, PPM1L, CCDC117, MOXD1, TRMT13, ANKRD26P4, ZBTB20, RP11-210N13.1, SHC4, TRNT1, MTX3, SMC6, PAPOLA, CTD-2623N2.3, TTC14, GGNBP1, PMS1, HSPE1P26,
KRT17P7, BIVM, SPDYA, TAS2R20, RP11-797H7.1, NUDT13, WDR5B, FNBP4, GOPC, PFN1P2, ZBED8, CRYZP1, ZNF680, MTCYBP14, RAD54B, ZNF728, EDNRA, TSSK4, RP11-798G7.4, DELEC1, CD24, SFPQ, CEP85L, ZNF248, ZNF37A,
ZBTB1, TRAPPC6B, PCDHB15, MTR, GASK1B, POGLUT1, OMD, RP1-224A6.8, ZNF781, IKZF5, FGF10, FNTA, TBC1D4, RRM2P3, PRKD3, GCSAML, CTTNBP2, WDR75, RBMS1, WNT16, BMI1, GOLT1B, QKI, ANKRD61, BTBD3,
RP13-210D15.8, TIGD7, USP9YP21, CCDC82, ZNF217, MYSM1, MFAP3L, CLIC2, ZNF572, POLI, RP11-586E1.1, SPRY3, AC026348.1, BMAL1, LARP4, OR1H1P, RSPRY1, ZPBP2, FAM185BP, RAB28, ARL6, SNRPGP4, C11orf58, RUFY2, SPACA5,
NIPSNAP3B, TEX35, IFT81, RP3-408N23.4, RP11-64D22.1, ZFAND5, KANSL1L, BBS10, ERI1, RP1-39G22.4, RP5-966M1.7, GOLGA8J, ATG4C, CLHC1, BNIP3P39, SLC22A3, IGIP, RCBTB1, BNIP3P26, ATP8A2, SCML2P2, VN1R83P, TRIM23, SYCP2, INPP4B,
TIMM9P2, CEP44, RP3-468K18.6, BNIP3P17, LAMA2, ZRANB2, FCF1P8, PABPC4L, PPP1CB, LDLRAD4, SPATA31G1, ZBTB26, ZFP28, UBE2Q2, TXNDC8, CHSY3, CEP290, NUFIP2, EFHC2, SLC25A36P1, WDR19, DIMT1, ALG10B, S1PR3, CALM2P2,
ZFP2, HTRA4, RP5-1049G16.4, ADAM22, CALCRL, RP11-526D8.11, TDRP, POLR2KP1, FOXD4L5, PRPS2, RP3-382I10.7, ZNF83, RANBP3L, RP5-1052I5.2, GNPDA2, RBAK, ERVFRD-3, SLFN11, LMO4, SLFN12, RFXAP, SLC25A27, GPM6B, SOHLH2, MINDY3,
SPCS3, CLK1, ZFP69, XAF1, AP1S2, JRKL, MTERF2, ZNF726, ERGIC2, RP11-517P14.7, SEMA5A, RAB6C, CCP110, TMEM167A, KRABD5, PCMTD1, RNF150, ETAA1, RP11-568K15.2, KLRC1, ZNF107, SLC26A7, RPE, MTND5P28, PAN3
